Kinase: PHKG1 (phosphorylase kinase catalytic subunit gamma 1)
Species: Homo sapiens
Database: KEA3, Cheng.PPI library
Content: binding partners compiled by Cheng and colleagues

Interacting proteins (5):
- CALM1 (calmodulin 1)
- CTRC (chymotrypsin C)
- MAPT (microtubule associated protein tau)
- PHKG2 (phosphorylase kinase catalytic subunit gamma 2)
- UBE3A (ubiquitin protein ligase E3A)
